# regulation of Golgi to plasma membrane protein transport

Organism: Homo sapiens
Source: Gene Ontology annotations
Aspect: biological process
Evidence codes: IBA biological aspect of ancestor

Any process that modulates the frequency, rate or extent of the transport of proteins from the Golgi to the plasma membrane.

Genes annotated directly (1):
- VAMP4 (vesicle associated membrane protein 4): involved in, IBA

Further genes annotated to more specific terms (12):
ACSL3, ALDH7A1, ANXA13, ATP2C1, CLN3, CNST, CSK, DDI2, LYPLA1, LYPLAL1, PKDCC, RACK1

Identifier: GO:0042996
Parent terms: is a regulation of protein transport; is a regulation of vesicle-mediated transport; is a regulation of protein localization to plasma membrane
Regulates: regulates Golgi to plasma membrane protein transport
Child terms with annotated genes: negative regulation of Golgi to plasma membrane protein transport (7); positive regulation of Golgi to plasma membrane protein transport (6)
